microRNA set: Follicle Stimulating Hormone (FSH) signaling pathway
Species: Homo sapiens
Database: miEAA, miRPathDB WikiPathways mature

microRNAs (39):
- hsa-miR-22-3p
- hsa-miR-9-3p
- hsa-miR-6813-5p
- hsa-miR-133b
- hsa-miR-744-5p
- hsa-miR-5000-5p
- hsa-miR-34a-5p
- hsa-miR-499a-3p
- hsa-miR-138-5p
- hsa-miR-365a-3p
- hsa-miR-1268a
- hsa-miR-499b-3p
- hsa-miR-668-3p
- hsa-miR-206
- hsa-miR-550a-3p
- hsa-miR-96-5p
- hsa-miR-6085
- hsa-miR-494-3p
- hsa-miR-451a
- hsa-miR-199a-3p
- hsa-miR-5696
- hsa-miR-135a-5p
- hsa-miR-200a-3p
- hsa-miR-125a-5p
- hsa-miR-19a-3p
- hsa-miR-1268b
- hsa-miR-33b-5p
- hsa-miR-132-3p
- hsa-miR-125b-5p
- hsa-miR-205-5p
- hsa-miR-6820-3p
- hsa-miR-182-5p
- hsa-miR-203a-3p
- hsa-miR-196b-5p
- hsa-miR-99a-5p
- hsa-miR-3164
- hsa-miR-378a-3p
- hsa-miR-585-3p
- hsa-miR-1183
